# NECA

Organism: Homo sapiens
Source: Probes & Drugs

Targets (10):
- TMIGD3 (transmembrane and immunoglobulin domain containing 3): cellular pActivity 7.8
- OXGR1 (oxoglutarate receptor 1): biochemical pActivity 7.5
- ADORA1 (adenosine A1 receptor): agonist; biochemical pActivity 6.75; cellular pActivity 8.24
- HSP90B1 (heat shock protein 90 beta family member 1): biochemical pActivity 6.96
- ADORA2A (adenosine A2a receptor): agonist; biochemical pActivity 7.7; cellular pActivity 7.67
- HSP90AA1 (heat shock protein 90 alpha family class A member 1): biochemical pActivity 4.85
- ADORA3 (adenosine A3 receptor): agonist; biochemical pActivity 8.05; cellular pActivity 7.8
- MAPK1 (mitogen-activated protein kinase 1): biochemical pActivity 5.05
- RXFP1 (relaxin family peptide receptor 1): biochemical pActivity 5.9
- ADORA2B (adenosine A2b receptor): biochemical pActivity 6.87; cellular pActivity 6.89
